Organism: Mus musculus
Source: Alliance of Genome Resources disease annotations
Evidence codes: IEA electronic annotation

Associated genes (1):
- Tmem63b (transmembrane protein 63b): implicated via orthology, IEA based on TMEM63B (Hsa)

Disease: developmental and epileptic encephalopathy 118
A developmental and epileptic encephalopathy that is characterized by early-onset refractory epilepsy, severe global developmental delay usually with absent speech, hypotonia evolving to spastic quadriparesis, nystagmus, cortical visual impairment, and hematologic abnormalities that has material basis in heterozygous mutation in the TMEM63B gene on chromosome 6p21.
Identifier: DOID:0061176
Parent terms: is a autosomal dominant disease; is a developmental and epileptic encephalopathy
